# SNAI1 (snail family transcriptional repressor 1)

Organism: Homo sapiens
Source: ChEA3 tissue library, pancreas
Content: genes co-expressed with the factor in samples of this tissue

Co-expressed genes (300):
GSTA9P, TEX56P, ENO4, TFAP2C, SYT9, ADRB1, RP11-350G24.2, RPL23AP48, SPMIP2, ZNF723, AC073055.2, UBTFL9, RP1-292B18.1, MSX1, DASS-23B5.1, RP11-472B18.1, ERHP1, RPS20P35, ZNF92P2, AC090453.1, FUCA1P1, ZNF72BP, CTD-3233P19.8, RP11-104C4.6, MTND5P21,
CMB9-14B22.1, GTF2IRD2P1, UBE2NL, RP11-420K14.1, CACNG2, TPT1P11, SHLD2P2, RP11-347H15.2, RPL22P18, FGF8, TSPY5P, RP11-534I8.1, RP5-928E24.4, DLX6, CTD-2062F14.2, RP11-43P5.1, GNAQP1, NKX3-1, RPS3AP46, HTATSF1P1, CTAGE12P, OR2H2, AC004386.4, HMGN1P14, AC091493.1,
SDHCP4, GPR85, IFNL3P1, UBE2HP1, RP11-531F16.3, PPP1R12BP1, EFR3B, GCM1, RP11-480O10.2, VN1R8P, RP5-964H19.2, DNAJB5P1, RP11-329N22.2, RP11-113I24.1, CDY7P, PSMC1P3, CTD-2299E8.1, RP6-159A1.2, GBP1P1, RP11-1217F2.22, RP11-694O4.1, AK6P2, RPS5P7, RP3-455H14.1, LARP1BP1,
RP11-159K7.1, RP11-638L3.4, RP11-266E8.2, RP11-307L3.2, SEC63P2, ZNF736P11Y, MTATP8P2, RP4-775C13.1, RP11-628J14.1, NDUFB4P2, PPM1N, KRTAP5-4, WIF1, FARSBP1, RP11-548N1.1, AKAP17BP, OR7E55P, AC025263.3, RP13-383K5.4, CELF5, MTND1P14, MTHFD2P1, RPL7AP69, RP11-703I16.3, EMX2,
SLC25A48, CYCSP35, PRAMEF17, AC008686.1, NPM1P14, SVIL2P, CDC42SE1, RP11-382J24.2, RP11-451G4.2, RP11-883G10.1, CRB1, LYPD4, TUBB4BP7, RPS3AP5, SHCBP1L, OR7E148P, RPGRIP1, AC004938.5, BRD7P1, IMPDH1P6, ZNF849P, MYOG, RP11-93O17.2, OR8B5P, EYA1,
RP11-66N5.2, AC073264.10, PPP1R2B, ZNF66, RP3-341D10.1, CTD-2538A21.1, ERBB4, MTND2P40, MTND4P13, VEZF1P1, RP11-608O8.2, BCL10, ZNF733P, UBTFL11, KXD1, OR7E35P, CCNL2P1, LMO3, RP11-532L16.1, SCUBE1, DDX6P2, HNRNPA1P28, SDAD1P2, TPT1P12, SLC35G3,
RP11-39C10.1, RP11-342F17.2, RP11-309P22.1, RPS2P45, MARK2P8, RP11-364M6.1, OTUD4P1, GRM3, ST13P3, TSPYL1, KLHL34, CT55, RP4-791C19.1, PPIL6, TIAL1, ZNF519P3, RPL23AP19, CIBAR1P1, NAP1L1P2, PDGFA, FMR1, OPRK1, AC010733.5, PSG2, OR7E21P,
ABC7-42418200C9.1, RHOXF2B, RP11-359H18.2, HNRNPA1P47, RP11-613H2.2, RP4-673D20.6, CDKL1, SERBP1P1, CTD-2561J22.2, ZNF736P1Y, HNRNPA1P23, ZNF680P1, CD3G, RPL6P21, RPL7P36, TBR1, HMGB3P5, KLLN, FAM76A, RP11-494M8.1, BNIP3P8, MYADML, NT5C3AP1, MTND5P29, SYCP3,
NPM1P11, NIFKP4, YWHAQP7, CCNDBP1, RP11-503N18.5, SENP2, RP11-163G10.2, WNT3, FGF18, RP11-355O1.7, SALL3, CDR1, HRC, RP11-256K7.1, DCUN1D3, SDAD1P1, EEF1A1P31, ADNP, RHD, BCDIN3D, ELAVL3, FAM110D, RP6-22P16.1, RAB19, ZNF284,
GABBR2, SLC13A1, SDC3, SULT1A1, EIF2S2P5, RP11-561N12.2, ARIH1, ZNF285, AC017078.1, RPS6P21, PRSS3P1, ZNF688, TTC39C, TUBBP2, YWHAZP3, CD47, HSP90AB3P, HS3ST3B1, PGK1P2, AC015688.3, SLC60A2P1, DAW1, RAB12, RNASEH2B, RP11-354K4.1,
RP11-383G6.4, CH17-260O16.1, PMS2P5, PCDHA1, DR1, RP11-473P24.2, PDIK1L, KCTD7, CSRP3, RPL7AP31, AC013470.6, METTL16, RP11-349N19.2, ZNF300P1, RAD51AP1P1, ABC14-864958H18.2, RP11-792A8.3, EEF1GP3, NDUFAF4P2, CFAP53, RP11-756P10.3, HMGB3P14, ZNRF2, RP11-21G15.1, USF1,
PCNX2, TUBBP10, KB-1980E6.2, OFD1P17, RP5-994D16.11, RPL4P1, ALG14, RP11-466F5.9, ST13P4, AC078899.3, RP11-345I18.4, NMD3P1, AC011043.2, AC011841.1, USP44, RPL7AP10, FKBP1C, SCRG1, ZNF98, RP11-179A10.2, ST13P5, GDPGP1, RPL7AP64, ERVFRD-1, HNRNPCP3
